N-Benzylmaleimide
Homo sapiens, Probes & Drugs

Targets (8):
- CTSB (cathepsin B): covalent
- FAAH (fatty acid amide hydrolase): covalent
- FFP: biochemical pActivity 4.75
- GSK3A (glycogen synthase kinase 3 alpha): biochemical pActivity 6.0
- GSK3B (glycogen synthase kinase 3 beta): biochemical pActivity 6.0
- MGLL (monoglyceride lipase): covalent; biochemical pActivity 5.29
- RORC (RAR related orphan receptor C): biochemical pActivity 4.6
- TGR: biochemical pActivity 6.5
